# AKNA (AT-hook transcription factor)

Organism: Homo sapiens
Source: ChEA3, GTEx co-expression library
Content: the 300 genes whose expression follows the factor's most closely across GTEx samples

Co-expressed genes (299):
INPP5D, ARHGAP45, IKZF1, ITGAL, DENND1C, ARHGEF1, RASAL3, IL12RB1, ARHGAP4, PATL2, IL10RA, SIPA1, RNF166, CD37, TRAF3IP3, CARD11, TBC1D10C, CD6, ZNF831, PARVG, CD96, NLRC3, SCML4, PIK3R5, FMNL1,
ITK, TIGIT, UBASH3A, HSH2D, TXK, PLCB2, ZAP70, ACAP1, CORO7, CD2, LCK, TAGAP, HLA-B, PCED1B-AS1, LCP2, ANXA2R, TMC8, LIMD2, KLRK1, SASH3, ARHGAP25, IL2RG, ABI3, PYHIN1, STK10,
THEMIS2, PTPRCAP, CD3E, CD3G, CD5, ITGB2-AS1, ZBP1, GMIP, CCR4, SIRPG, CD247, MFNG, AOAH, CD40LG, DOCK2, WIPF1, GPR171, GRAP2, TBX21, CD8A, FERMT3, TRAT1, ARHGAP30, RASGRP2, ARHGAP9,
ISG20, PIK3CD, LY9, CD244, HCST, HLA-A, VAV1, DOK2, CD3D, LAPTM5, UNC13D, CD7, APOBEC3D, ICOS, SAMD3, KLRD1, RHOH, SNX20, FGD3, CCR5, PSMB8-AS1, SLA2, NLRC5, DEF6, SLFN12L,
TNFSF8, KCNA3, GZMK, CYBA, STK17B, RUNX3, PTPRC, PSTPIP1, ADAM8, RUBCNL, RAC2, FASLG, WAS, PTPN7, HLA-F, CYTIP, SHISAL2A, NCR1, TSPAN32, LINC00861, SP140L, SH2D1A, SLAMF6, GRK6, KLRB1,
SH2D2A, SYTL3, CASP8, ARAP1, SP110, PTPN6, TGFB1, LINC02481, TCF7, SP140, CORO1A, FCRL6, IL27RA, LAX1, CD300A, FCMR, KLHL6, GPSM3, ATG16L2, LTB, GPR65, STK4, JAK3, LSP1, TMC6,
DOCK8, CXCR5, BIN2, CD8B, USF1, ZNF394, MYO1G, TYK2, PARP8, RIN3, GVINP1, IL24, GRK2, BTN3A1, TCIRG1, LYN, GPR132, GZMM, GFI1, CD53, GIMAP2, PTPN22, COTL1, ITGB2, ADGRE5,
KLRF1, MAP4K2, CD28, C11orf21, FYB1, CERKL, LILRB2, UNC93B1, MAP4K1, GRAP, RELT, NCR3, KLRG1, HBB, MPEG1, KLRC4, LINC00528, CXCR4, UCP2, CDC42SE1, ZNF80, LINC00402, ANKRD44, PLEK, CYBB,
PIK3CG, CYTH4, P2RY8, IL2RB, DENND2D, CARD9, CRTC2, TNFRSF1B, ITGAX, HCLS1, ZNF101, ELF4, IFNAR2, MYO1F, HLA-C, CD33, GNGT2, RNASET2, CTSS, LRRC25, HLA-DOB, HBA2, PHF12, CD84, ADGRG5,
MICB, CNPY3, SIT1, SIGLEC7, ARRB2, NRROS, THEMIS, CTLA4, TMIGD2, BTN3A2, CD52, CYBC1, ADA2, ST8SIA4, LY86, CTSW, MEFV, APOBR, ITGB7, CMTM7, NCKAP1L, RGS19, HAVCR2, SMCHD1, PRF1,
PILRA, CLEC7A, CFP, CD300LB, APBB1IP, FGD2, NFKBID, CXorf38, APOBEC3G, FLI1, NKG7, RHBDF2, CCND3, CD101, SYK, GZMB, RINL, SIGLEC17P, LINC02325, FXYD5, PDE6G, LINC02273, PRAM1, CD160, TSPOAP1-AS1,
LILRA1, C5AR1, CASP1, LST1, DENND3, BTK, SAP25, LINC00954, CXCR3, RHOF, IGFLR1, FCGR3A, DOK3, ADCY7, CACNA1C-AS2, HLA-E, LINC00426, CRLF3, GZMA, ZDHHC18, ZC3H12D, GNAI2, CD300LF, RIPOR2
